CHEMBL1765669
Homo sapiens, Probes & Drugs

Targets (4):
- AVPR1B (arginine vasopressin receptor 1B): cellular pActivity 8.77
- AVPR2 (arginine vasopressin receptor 2): cellular pActivity 5.81
- AVPR1A (arginine vasopressin receptor 1A): cellular pActivity 6.06
- OXTR (oxytocin receptor): cellular pActivity 6.75
